Schmidt-Lanterman incisure
Macaca mulatta, Gene Ontology annotations

Regions within compact myelin in which the cytoplasmic faces of the enveloping myelin sheath are not tightly juxtaposed, and include cytoplasm from the cell responsible for making the myelin. Schmidt-Lanterman incisures occur in the compact myelin internode, while lateral loops are analogous structures found in the paranodal region adjacent to the nodes of Ranvier.

Identifier: GO:0043220
Synonyms: Schmidt-Lanterman cleft
Parent terms: is a cellular anatomical structure; part of compact myelin
Aspect: cellular component
Evidence codes: IBA biological aspect of ancestor; IEA electronic annotation

Genes annotated directly (1):
- NCMAP (non-compact myelin associated protein): is active in, IBA | located in, IEA

Genes annotated directly: located in, IEA (8):
PRKCI, JAM3, PALS1, MARVELD2, SIRT2, MPDZ, ANXA2, CLDN19
